# 3-phosphoinositide-dependent protein kinase activity (GO:0004676)

Organism: Mus musculus
Source: miEAA, GO Annotations indirect mature

microRNAs (9):
- mmu-miR-5110
- mmu-miR-151-5p
- mmu-miR-697
- mmu-miR-124-3p
- mmu-miR-362-5p
- mmu-miR-1936
- mmu-miR-223-3p
- mmu-miR-377-3p
- mmu-miR-3074-2-3p
